# Dok

Organism: Homo sapiens
Source: Enrichr library Jensen TISSUES
Set type: genes or proteins expressed in a tissue or cell type
Resource: http://tissues.jensenlab.org/

Genes (18):
DOK5, FCGR2B, LY6G6F, INPP5D, PLEK, DOK3, GRB2, PRAG1, DOK7, CSK, DOK6, DOK4, NCK1, AHSP, TEC, LRRK1, DOK2, MPIG6B
